# BMP signaling pathway (GO:0030509)

Organism: Rattus norvegicus
Source: miEAA, GO Annotations indirect mature

microRNAs (16):
- rno-miR-27a-5p
- rno-miR-494-3p
- rno-miR-382-5p
- rno-miR-21-5p
- rno-miR-200a-3p
- rno-miR-30c-5p
- rno-miR-29a-3p
- rno-miR-130a-3p
- rno-miR-99a-5p
- rno-miR-290
- rno-miR-503-5p
- rno-miR-30e-5p
- rno-miR-499-5p
- rno-miR-30a-5p
- rno-miR-146a-5p
- rno-miR-30b-5p
